Organism: Homo sapiens
Source: Harmonizome dataset Pathway Commons Protein-Protein Interactions
Set type: interacting protein
Association: protein-protein associations from low-throughput or high-throughput protein-protein interaction data
Measurement: association by data aggregation

Genes (974):
SRRM2, COPS3, NIBAN2, CUL1, CHD1L, CPNE3, MAP2K7, TCP1, EIF3L, GTPBP1, DDX23, TSLIG1, PTBP1, SLC25A42, MTA3, SPTBN1, LRCH3, SRP68, SEPTIN7, NBN, METTL13, ZNF638, RNF17, EDC4, EXOSC6,
BUB1, MED12L, TUBA1A, S100A4, DKC1, CACYBP, PCBP1, RPS19, RNF2, CCT4, DDX46, MAX, TAF15, TAF12, WIZ, POLE, PHLPP1, SNW1, EIF3G, CWC15, PAXIP1, PSMC3, SMARCA2, MPP2, MYO15A,
SPTAN1, COPB1, FIP1L1, CLU, AURKA, PNN, CALD1, DNAJA1, NUP93, UBE2N, PPP2R1A, MAGED2, BTF3L4, TWF1, DDX19A, BASP1, GLRX3, DNTTIP2, LRCH2, MDN1, ARFIP1, PIK3R4, RCN2, ACTL6A, IK,
SYMPK, RFC3, IQGAP1, MCM2, RTCB, IKZF1, DNM1L, CLPB, ARCN1, HNRNPM, DCTN2, DDX42, CTNND1, THOC2, LMNA, TUBA3E, DPCD, MMS22L, MYC, CNOT1, ARID1A, KIF4A, EIF4G2, SLC25A5, CCT3,
TTC27, MYCBP2, HNRNPA0, RBMX, CAND1, H1-5, SRP19, PARD6A, HNRNPA2B1, SMARCD1, SEC23A, HIP1R, PRP4K, RFC4, PSMC6, UFM1, TPR, COPG1, SCRIB, CARD10, PAXBP1, EFTUD2, SNRNP40, INTS13, BAG3,
ACIN1, EEFSEC, EXOC7, HSPB1, PHGDH, RAE1, HNRNPAB, RNF130, NCOR2, DIAPH3, HNRNPF, VPS33B, RBM12B-AS1, XPO6, MRPL22, C11orf58, SUPV3L1, MSH2, EEF1A1, CPSF2, TUBG1, PLCE1, IKBKG, RPL19, SCAF8,
ERAL1, HJURP, SNRPD1, RBM39, XPO5, PPFIA1, DYNC1LI2, TTF2, KTI12, RNF41, RPL13, PABPN1, PTBP2, INTS8, RBM4, XAB2, MYLK2, RPS25, EPPK1, EIF2S2, NDUFB8, TAB1, ANLN, SNRPA1, PRPF3,
EEF1B2, MAGEE2, TNPO1, ELAVL1, SNRPD3, DDX47, IPO7, EHD1, RPL12, SRRM1, PSMA1, PSTPIP2, SKP1, RFX5, KPNB1, PPP2R1B, MRE11, TRIM21, MTA2, ECT2, SNUPN, GTF3C5, NELFB, ATM, TLN2,
FKBP4, RRP12, PIR, RCN1, PUF60, SMCHD1, DIDO1, OXSR1, DIAPH1, TSC1, FASN, MED4, S100B, DDX27, SEC23B, DHX15, CDK4, ZFR, ACOT11, POLR2A, SREK1, VPS51, PPP6R3, ANKMY2, ERLIN2,
TOX4, UBE2S, RPS3, DCTN1, GEMIN6, NELFCD, MED16, SSRP1, TTC4, SNCA, SEH1L, ERCC6L, NHERF2, SCYL2, DOCK7, MLKL, GSDME, BABAM1, CHD4, PSMD2, PTBP3, NRG1, CDC73, KIF21A, ATAD2,
CAD, SRSF11, TLN1, LRCH4, EIF3I, PNPLA2, SNAPC4, BRD7, PRMT1, BDH1, RPS6KA4, THOC1, SQSTM1, RNF32-DT, MAP2K2, CDC20, BDH2, NONO, PDLIM7, EPB41L3, HSP90AA1, PSMC2, MIEN1, PKP3, PURA,
STAG2, SACK1H, SUMO2, THRAP3, WDR20, HNRNPA1, SMC1A, DNAAF10, TUBB4B, SMC4, FAF1, MAP7, CEP97, EXOSC10, PSMC4, AHCYL1, UPF2, MYG1, LRRC47, CDC37L1, SON, SRP54, SUPT16H, CCT5, RPAP3,
KDM1A, RPS14, TARBP1, TTK, CCNT1, RIOK1, EPS8L2, EIF2S1, ANAPC1, PKN2, COPB2, GLMN, UBR5, RBM15, BZW2, ACTA1, ERCC1, G3BP2, APOE, SNX12, YTHDC2, BCL7C, TTC9C, SRSF5, VPS36,
DMAC2L, KPNA2, RPS13, EIF2D, ZNF326, GFER, VIM, SEC24C, PDCD11, WRNIP1, ATG2B, MBD3, BRD2, NR2F6, GTF2I, CFL1, SMC3, SNRNP70, TRUB1, POGZ, GTF3C1, NDC80, BLM, RABEP1, IPO5,
HAUS7, CTTN, DNAJC13, PFKP, HELLS, PMF1, AIFM1, NPM1, GTF3C3, TUBB1, MLH1, NR3C1, RFC2, TAOK1, DSN1, GEMIN4, NR2C2, UTP14A, RPL4, HDLBP, SEC31B, DDX3X, LLGL2, RPL3, MRPL23,
GULP1, THAP1, TRRAP, ARF4, NUP98, CSNK2A1, DSP, UXT, CSTF3, CPT1A, DHX8, COPG2, SMN2, PRR14L, RFC5, DHX9, CPSF1, TSG101, HIC2, ABCF3, HDAC11, NDUFA10, USP48, RBM22, CNOT10,
PPIL3, RPL7A, BAZ1A, RBM34, EIF2B4, YY1, GPS2, HEATR1, CSE1L, GTPBP4, H2AC4, EWSR1, PIH1D1, ARHGEF1, INTS6, AFG2B, NSUN5, TIMM13, MYO15B, INTS1, LAS1L, KIF27, TAF9, ARGLU1, WDR48,
PAK4, MCCC2, SNRNP200, NRDC, TUBA1C, ARAP1, TRIM28, MACF1, ATR, CLASP1, PRPF6, PCBP2, PSMB1, EIF3B, NUP155, TEDC1, DNAJB2, TUFM, CRLF3, EIF3H, SRSF1, PDCD2, NT5C, NFKB2, NSF,
SSUH2, CUL4A, ATRX, DNM2, DNAJA2, ADNP, SHROOM3, PSMD13, WDR5, DNAJB11, SEPTIN9, RUNX1, MYO18A, PRKDC, CAPZA1, XRCC5, VASP, RPS15, FUS, CDK1, RAVER1, TRMT1L, EHD4, KIF11, DOCK8,
CLINT1, BTAF1, CHERP, DDX17, ARHGEF2, UTP6, USP10, DDX6, NLRP2, LRRC1, NOP56, MCM6, PES1, API5, RPL22, SFPQ, RPS6KB2, HSPA5, CALU, IDH1, PRPF19, TANC2, GCFC2, LUC7L2, KBTBD7,
SIN3A, ANAPC2, CCT8, ANAPC7, HSPD1, MTIF3, IPO9, PAK1, HSPA4, BCAS2, YBX2, PABPC1, STUB1, ILK, SESTD1, SLC25A3, MTRES1, UMPS, CCDC117, DDX41, LIMS1, PARVB, AGO1, RCOR1, PPM1D,
ARFGEF2, NLRP4, PRPS1, H1-10, ACTR2, SRSF6, UBN1, HNRNPC, MSH6, ELP1, MCM4, CDC23, DPF2, INTS3, BAZ1B, CAPG, GATAD2B, GEMIN2, HNRNPA3, SRSF2, ITPK1, GNB3, POLR2E, RBBP5, TUBGCP4,
RUVBL1, BZW1, GATAD2A, TUBGCP2, RBBP4, RPL36, INTS12, CDK9, WDR18, TMPO, MLF2, ILF2, SF3B3, CCNB1, NUP85, MELK, GTF3C4, AGO2, ETF1, FUBP1, RPL24, RABGGTB, KANSL1, AHNAK, TNFAIP2,
ENAH, UBE2Q1, DRG1, SETX, LIMA1, LENG9, STAG1, LMO7, NOD1, LLGL1, STAB1, PRKCZ, HNF4A, BRD8, HSD17B12, EXOC2, MAIP1, EBNA1BP2, LRRC40, KHDRBS1, NUP153, VRK1, EIF3E, KMT2D, GNA14,
XRN2, PSMD11, NR2F2, PARD3, BAG2, FERMT1, UCHL5, USP1, PSMD12, LRCH1, ETV6, POLR1C, SND1, GNAS, DNAJA3, RANBP2, PUM2, POLR3E, ELF2, SYNE2, SNRPA, BCLAF1, PPAN, SF3A1, CPSF3,
ACTB, RAD21, TAF5L, MORF4L1, FANCD2, CCT6A, RALY, WDR36, PARVA, H3C2, RAD18, MAD1L1, RBM10, DNAJB1, AP1B1, NUP107, CPSF4, NFIC, PBRM1, CENPH, CDC37, KNL1, KIF2C, ANXA7, HDAC1,
CDK3, PCNT, FYTTD1, COPA, BUB1B, CSK, PRPF8, SKP2, NUDCD3, DDX1, TRIP13, CHORDC1, RBM7, HHIP, URI1, NAT10, CDK12, MED12, SMARCE1, TONSL, SRSF3, EXOC3, PYGL, PDRG1, PSMC1,
HTATSF1, TARDBP, EIF4A1, TUBB3, HIKESHI, UTP18, MCMBP, DTYMK, DBN1, NUP133, SPEN, RIF1, HNRNPH1, PUM1, NCAPH, TMOD3, PDCD6IP, MVP, MTREX, RPLP0, TRIP12, ROCK2, TBL1XR1, AQR, SHC1,
NUF2, CCT2, CDKN2AIP, MDP1, UBE2M, YWHAE, DDX39A, HNRNPU, PRPF40A, EIF4A2, EXOC5, TUBA4A, CHD7, MIS12, HNRNPD, HLTF, GSPT1, AURKB, S100A6, HBS1L, DMAP1, PRCC, PELO, RANGAP1, TIAL1,
AKAP8, UNC45A, HSP90AB1, SENP3, UPF1, GADD45GIP1, TAF1, EIF5B, KIFBP, RB1, TRAP1, PSMC5, PICALM, PLRG1, RBM14, ZBTB7C, TUBB, MYH9, PHLPP2, COPS5, RPL23A, CEBPZ, RPL31, WDR33, NOLC1,
DEPDC7, LDLRAP1, WDR74, ILF3, ABCF1, RACGAP1, USP19, YEATS4, CDC27, ORC3, ASF1A, TOMM34, PSMD1, RBBP7, NR4A1, MAP2K4, SUMO1, DOCK1, CKAP5, TPX2, PAXX, NF1, PRKCI, ZMYM2, HSF2,
HSF1, ASF1B, YBX3, S100P, NDUFB4, SULT1A2, UBL4A, SNRPE, EXOC4, DICER1, SMARCC1, EHMT1, SHOC2, XRCC6, NUP37, TFIP11, GCN1, PML, SMARCAD1, CDK11A, PARP4, PDCL, CNOT6, ETV5, NCAPD2,
ZNHIT2, DDX21, FHOD1, RUVBL2, MARK2, PWP1, MYBBP1A, EXOC1, PLEC, APBB1IP, USO1, DNAJB6, SF3A2, EIF2S3, DOCK6, POLR2B, ARAF, GOLGB1, DDB1, CNOT12, NOD2, DDX19B, ARF5, CNOT3, TAB2,
IGF2BP3, UBC, USP39, LSM7, CDC16, MATR3, KPNA1, DDX5, MAP3K3, USP24, RADX, SF3B4, SF3A3, U2SURP, SNRPB2, MORF4L2, OBI1, PCF11, DDX39B, SYNCRIP, NLRP3, PFDN2, CHEK1, GTF3C2, USP46,
GAPDH, AGPS, SNX2, HSPA12A, OXR1, SEC16A, PELP1, BID, H2BC13, NUCLEOLIN, RPS18, DDX20, CLP1, DYNC1LI1, SRSF7, RXRB, BAG5, ZNRD2, NOP2, COPS6, SMC2, PPP5C, NSL1, NUDC, ZC3HC1,
FLII, CHD8, WDR12, ANXA11, YLPM1, RBM45, HUWE1, HSPA8, BRD4, SF3B2, ACTR1A, EIF4A3, SFI1, AHSA1, CTNNA1, NCOR1, HNRNPK, PFKM, TPM1, BUB3, HDAC2, RBM17, GMPS, NIPBL, AIP,
USP12, DOCK2, NACC1, H1-0, NUDT21, CHD3, U2AF2, SRP72, VPS33A, MAP2K3, RSU1, DOCK5, HSP90B1, PPP6R1, CSNK1A1, AKAP8L, STK24, PSMD3, RBM28, AP3B1, CCT7, RCOR2, BRIX1, RAD50, ORC2,
SMARCC2, PARD6G, RPL8, SRSF4, DYNC1H1, HSF4, ATP2A3, FEN1, PARP1, NCAPG, UBA5, FKBP8, HSPBP1, POLR3D, HSPA6, AFG2A, SMARCA5, PHIP, TUBGCP3, SF3B1, FANCI, LRWD1, BOLA2, CHUK, STAT3,
EGLN1, PARD6B, RING1, HIRA, CDC42, WAPL, PTGES3, H1-2, RFX1, CDC5L, HNRNPR, UTP4, FKBP5, U2AF1, SMARCB1, SART1, PRKAG1, CORO1C, CPSF7, OLA1, POLD1, PLK1, PPP1CA, SNX27

Set: SUGT1
SGT1, suppressor of G2 allele of SKP1 (S. cerevisiae). This gene is homologous to the yeast gene SGT1, which encodes a protein involved in kinetochore function and required for the G1/S and G2/M transitions. Complementation studies suggest that the human protein has similar functions. Two transcript variants encoding different isoforms have been found for this gene. [provided by RefSeq, Aug 2008] (NCBI Entrez Gene Database, 10910)
Link: http://www.ncbi.nlm.nih.gov/gene/10910
